Organism: Mus musculus
Source: MSigDB 2026.2.Mm, Mammalian Phenotype Ontology

Members (8):
- Lfng (LFNG O-fucosylpeptide 3-beta-N-acetylglucosaminyltransferase)
- Rpl38 (ribosomal protein L38)
- Sp8 (trans-acting transcription factor 8)
- Acan (aggrecan)
- Gt(ROSA)26Sor (gene trap ROSA 26, Philippe Soriano)
- Tacc3 (transforming, acidic coiled-coil containing protein 3)
- Pcsk5 (proprotein convertase subtilisin/kexin type 5)
- Wnt5a (WNT family member 5A)

Gene list: MP_ABSENT_CAUDAL_VERTEBRAE
absence of all of the bony segments of the coccyx or tail
Exact source: MP:0004653
